Organism: Homo sapiens
Source: Enrichr library DisGeNET
Set type: genes associated with a disease
Resource: https://www.disgenet.org

Genes (19):
- LRSAM1 (leucine rich repeat and sterile alpha motif containing 1)
- GJB1 (gap junction protein beta 1)
- RNMT (RNA guanine-7 methyltransferase)
- MORC2 (MORC family CW-type zinc finger 2)
- EGR2 (early growth response 2)
- FIG4 (FIG4 phosphoinositide 5-phosphatase)
- LITAF (lipopolysaccharide induced TNF factor)
- HOXD10 (homeobox D10)
- MPZ (myelin protein zero)
- KIF1B (kinesin family member 1B)
- ALB (albumin)
- ERBB2 (erb-b2 receptor tyrosine kinase 2)
- ERBB3 (erb-b2 receptor tyrosine kinase 3)
- TRPV4 (transient receptor potential cation channel subfamily V member 4)
- SLC25A46 (solute carrier family 25 member 46)
- PMP22 (peripheral myelin protein 22)
- ACKR1 (atypical chemokine receptor 1 (Duffy blood group))
- MAD2L1BP (MAD2L1 binding protein)
- PXMP2 (peroxisomal membrane protein 2)

Gene set: Hereditary Motor and Sensory Neuropathy Type I
